Structure: arc post D
Species: Caenorhabditis elegans
Database: Alliance of Genome Resources curated wild-type expression
Description: Embryonic cell of pedigree ABaraaappaa, interface between pharynx and hypodermis, form anterior part of the buccal cavity.
Identifier: WBbt:0004565
Synonyms: ABaraaappaa
Parent terms: is a posterior arcade cell; is a embryonic cell

Genes expressed here (1):
- pha-4 (Defective pharyngeal development protein 4): (Nematoda Life Stage, in situ reporter) PMID:31525188
